hercynylcysteine sulfoxide lyase activity (ergothioneine-forming)
Candidozyma auris, Gene Ontology annotations

Catalysis of the reaction: hercynylcysteine sulfoxide + 2H+ = ergothioneine + pyruvate + ammonium.

Identifier: GO:1990411
Parent terms: is a carbon-sulfur lyase activity
Aspect: molecular function
Evidence codes: IEA electronic annotation

Genes annotated directly (1):
- B9J08_003252: enables, IEA
